GO term: spermine synthase activity
Species: Macaca mulatta
Database: Gene Ontology annotations
Description: Catalysis of the reaction: S-adenosylmethioninamine + spermidine = 5'-methylthioadenosine + spermine.
Identifier: GO:0016768
Parent terms: is a transferase activity, transferring alkyl or aryl (other than methyl) groups
Aspect: molecular function
Evidence codes: IBA biological aspect of ancestor; IEA electronic annotation

Genes annotated directly (1):
- SMS (spermine synthase): enables, IEA; IBA
